Organism: Homo sapiens
Source: Harmonizome dataset PFOCR Pathway Figure Associations 2024
Set type: pathway
Association: protein-pathway associations extracted from figures in published literature
Measurement: association by literature curation

Genes (7):
- AGO2 (argonaute RISC catalytic component 2)
- HES1 (hes family bHLH transcription factor 1)
- HEY1 (hes related family bHLH transcription factor with YRPW motif 1)
- IGF2BP2 (insulin like growth factor 2 mRNA binding protein 2)
- NOTCH1 (notch receptor 1)
- NUMB (NUMB endocytic adaptor protein)
- PABPC1 (poly(A) binding protein cytoplasmic 1)

Set: PMC10967197__F10
The role of the IGF2BP2-TRPM2-AS/PABPC1-NUMB-NOTCH1 axis in GBC angiogenesis (Pathway Figure Optical Character Recognition, )
Study: PMC10967197
Link: https://pfocr.wikipathways.org/figures/PMC10967197__F10.html
